Cytokines
Homo sapiens, Enrichr library PhenGenI Association 2021

Set type: genes mapped to variants associated with a trait
Resource: https://www.ncbi.nlm.nih.gov/gap/phegeni

Genes (125):
- RPS3AP46 (RPS3A pseudogene 46)
- UBE3A (ubiquitin protein ligase E3A)
- ISX (intestine specific homeobox)
- ELL2P4 (elongation factor for RNA polymerase II 2 pseudogene 4)
- LOC440602
- SLC6A20 (solute carrier family 6 member 20)
- GTF3AP6 (general transcription factor IIIA pseudogene 6)
- KCND2 (potassium voltage-gated channel subfamily D member 2)
- MEX3C (mex-3 RNA binding family member C)
- LPP (LIM domain containing preferred translocation partner in lipoma)
- RPL35P4 (ribosomal protein L35 pseudogene 4)
- EIF4EP2 (eukaryotic translation initiation factor 4E pseudogene 2)
- GFRA3 (GDNF family receptor alpha 3)
- PUS7L (pseudouridine synthase 7 like)
- MTND4P3 (MT-ND4 pseudogene 3)
- CXorf51B (chromosome X open reading frame 51B)
- ECSCR (endothelial cell surface expressed chemotaxis and apoptosis regulator)
- IRAK4 (interleukin 1 receptor associated kinase 4)
- TIMELESS (timeless circadian regulator)
- SUPV3L1 (Suv3 like RNA helicase)
- LINC00709 (long independently transcribed non-coding RNA 709)
- RPL18P1 (ribosomal protein L18 pseudogene 1)
- HSP90AB7P (heat shock protein 90 alpha family class B member 7, pseudogene)
- MAS1LP1 (MAS1L pseudogene 1)
- DAGLA (diacylglycerol lipase alpha)
- RNA5SP171 (RNA, 5S ribosomal pseudogene 171)
- ATP10A (ATPase phospholipid transporting 10A (putative))
- CNTNAP5 (contactin associated protein family member 5)
- AHI1-DT (AHI1 divergent transcript)
- ITIH3 (inter-alpha-trypsin inhibitor heavy chain 3)
- RAB14 (RAB14, member RAS oncogene family)
- RAB6B (RAB6B, member RAS oncogene family)
- MEIS3P1 (Meis homeobox 3 pseudogene 1)
- BLK (BLK proto-oncogene, Src family tyrosine kinase)
- C6orf58 (chromosome 6 open reading frame 58)
- RFT1 (RFT1 glycolipid translocator homolog)
- CAMKMT (calmodulin-lysine N-methyltransferase)
- COL4A4 (collagen type IV alpha 4 chain)
- SGK1 (serum/glucocorticoid regulated kinase 1)
- STIMATE-MUSTN1 (STIMATE-MUSTN1 readthrough)
- PCBP2P3 (PCBP2 pseudogene 3)
- TZMP1 (transition zone microprotein 1)
- PHEX (phosphate regulating endopeptidase X-linked)
- CTAGE13P (CTAGE family member 13, pseudogene)
- HMGB1P32 (high mobility group box 1 pseudogene 32)
- CDC42 (cell division cycle 42)
- ZNF827 (zinc finger protein 827)
- PDE4D (phosphodiesterase 4D)
- TOMM20 (translocase of outer mitochondrial membrane 20)
- EPGN (epithelial mitogen)
- RND3 (Rho family GTPase 3)
- DNAH3 (dynein axonemal heavy chain 3)
- TXNP5 (thioredoxin pseudogene 5)
- ADORA2B (adenosine A2b receptor)
- ATP5MC2P2 (ATP5MC2 pseudogene 2)
- SLC4A5 (solute carrier family 4 member 5)
- VPS13D (vacuolar protein sorting 13 homolog D)
- PYDC2 (pyrin domain containing 2)
- SORBS2 (sorbin and SH3 domain containing 2)
- DIP2C (DIP2 acetate--CoA ligase C (putative))
- RPL7AP56 (ribosomal protein L7a pseudogene 56)
- TSN (translin)
- FABP5P10 (fatty acid binding protein 5 pseudogene 10)
- FKBP6 (FKBP prolyl isomerase family member 6 (inactive))
- GRIN2B (glutamate ionotropic receptor NMDA type subunit 2B)
- ELAC1 (elaC ribonuclease Z 1)
- FGF12 (fibroblast growth factor 12)
- ATP8A1 (ATPase phospholipid transporting 8A1)
- RPL18P8 (ribosomal protein L18 pseudogene 8)
- PHB1P14 (PHB1 pseudogene 14)
- CYMP (chymosin, pseudogene)
- DCHS2 (dachsous cadherin-related 2)
- MAMLD1 (mastermind like domain containing 1)
- TENM2 (teneurin transmembrane protein 2)
- COL28A1 (collagen type XXVIII alpha 1 chain)
- SPTLC1P2 (serine palmitoyltransferase long chain base subunit 1 pseudogene 2)
- CNTRL (centriolin)
- LINC00339 (long independently transcribed non-coding RNA 339)
- KCND3 (potassium voltage-gated channel subfamily D member 3)
- PRR16 (proline rich 16)
- RNY4P16 (RNY4 pseudogene 16)
- MTHFD2L (methylenetetrahydrofolate dehydrogenase (NADP+ dependent) 2 like)
- DAPK1 (death associated protein kinase 1)
- BCAS3 (BCAS3 microtubule associated cell migration factor)
- PTCHD1 (patched domain containing 1)
- TENM1 (teneurin transmembrane protein 1)
- NGFR (nerve growth factor receptor)
- STING1 (stimulator of interferon response cGAMP interactor 1)
- FAM8A3P (family with sequence similarity 8 member A3, pseudogene)
- LINC00381 (long intergenic non-protein coding RNA 381)
- LINC02877 (long independently transcribed non-coding RNA 2877)
- ARHGAP10 (Rho GTPase activating protein 10)
- AGBL3 (AGBL carboxypeptidase 3)
- RAP2B (RAP2B, member of RAS oncogene family)
- SMAD4 (SMAD family member 4)
- SLC19A4P (solute carrier family 19 member 4, pseudogene)
- LTBP1 (latent transforming growth factor beta binding protein 1)
- EIF4HP1 (eukaryotic translation initiation factor 4H pseudogene 1)
- BCO2 (beta-carotene oxygenase 2)
- SLC19A1 (solute carrier family 19 member 1)
- MIR5580 (microRNA 5580)
- LARGE-AS1 (LARGE antisense RNA 1)
- COL1A2 (collagen type I alpha 2 chain)
- RNA5SP231 (RNA, 5S ribosomal pseudogene 231)
- THEMIS (thymocyte selection associated)
- CNTN5 (contactin 5)
- NLRP8 (NLR family pyrin domain containing 8)
- DAB1 (DAB adaptor protein 1)
- MNAT1 (MNAT1 component of CDK activating kinase)
- FRMD1 (FERM domain containing 1)
- NDUFB6 (NADH:ubiquinone oxidoreductase subunit B6)
- UBE2D2 (ubiquitin conjugating enzyme E2 D2)
- LDHBP3 (lactate dehydrogenase B pseudogene 3)
- NLRP13 (NLR family pyrin domain containing 13)
- XRCC6P5 (X-ray repair cross complementing 6 pseudogene 5)
- XKR4 (XK related 4)
- PCBP3 (poly(rC) binding protein 3)
- RPL6P18 (ribosomal protein L6 pseudogene 18)
- MECOM (MDS1 and EVI1 complex locus)
- SLC15A1 (solute carrier family 15 member 1)
- ITIH4 (inter-alpha-trypsin inhibitor heavy chain 4)
- DYNC1I1 (dynein cytoplasmic 1 intermediate chain 1)
- DNAAF10 (dynein axonemal assembly factor 10)
- UBDP1 (ubiquitin D pseudogene 1)
- LINC00486 (long independently transcribed non-coding RNA 486)
